Compound: RIVOCERANIB
Species: Homo sapiens
Database: DGIdb

Targets (7):
- STK11 (serine/threonine kinase 11): JAX-CKB
- KIT (KIT proto-oncogene, receptor tyrosine kinase): inhibitor; GuideToPharmacology
- RET (ret proto-oncogene): inhibitor; GuideToPharmacology
- KEAP1 (kelch like ECH associated protein 1): JAX-CKB
- KDR (kinase insert domain receptor): inhibitor; GuideToPharmacology, TTD
- CD274 (CD274 molecule): JAX-CKB
- CSK (C-terminal Src kinase): inhibitor; GuideToPharmacology
